Organism: Mus musculus
Source: Enrichr library MGI Mammalian Phenotype Level 4 2024
Set type: genes associated with a phenotype
Resource: http://www.informatics.jax.org/

Genes (20):
Gjb3 Rgcc C3 Ssr3 Ppard Llgl2 Alkbh1 Cited1 Lama5 Grb2 Mapk14 Arap3 Bcas3 Itgav Cdh1 Csde1 Gjb2 Akt1 Ptp4a2 Inf2

Set: Decreased Placental Labyrinth Size MP:0011521
